Transcription factor: Foxo1 (forkhead box O1) (part 1 of 2)
Species: Mus musculus
Database: UniBind robust binding sites
Method: ChIP-seq peaks with a well-placed motif match, within 1000 bases of a transcription start site; from most of the collection's experiments

Genes with a site, most supported first (3732):
Cnnm3 Nuf2 Ube2b Gm12204 Per1 Dhx40 Hbp1 Max Selenop Pim1 ENSMUSG00000092512 AA388235 Gabpb1 ENSMUSG00000098024 Txnip ENSMUSG00000088185 Gm43435 Pnrc1 Ing3 Tmem140 Adipor2 Crebl2 Gpr19 2810454H06Rik Il16
Ypel3 ENSMUSG00000055323 Frg1 Bbs9 Zfp949 Stag2 Slc39a10 Aamp Pnkd Zranb3 R3hdm1 Ctse Pou2f1 Gm26665 Coq8a Cited2 Zbtb7a Tcp11l2 Polr3b ENSMUSG00000097309 Ctdsp2 Rnf145 Ubb ENSMUSG00000087120 Polr2a
Phf23 Cltc Pdk2 Hexim2 Wbp2 Cbll1 Gm29541 Atxn7l1 ENSMUSG00000112545 Auh Zfp874a Gm38307 Zfp874b Arrdc3 ENSMUSG00000089827 Trappc13 Trim23 Shld3 Pxk Ndrg2 Cdadc1 Zc3h13 Fbxl3 Maff Ubald1
Cdc45 Ufd1 Etv5 Lnpep Crebrf Pfdn6 Wdr46 Clpp Cep120 Tcf4 Rps6kb2 Frat1 Otud1 Pnpla7 Mrpl41 Ndor1 Tmem203 Slc12a6 ENSMUSG00000096764 Ciao1 Tmem127 Gm14010 Kiz Pik3ca Maml3
Crtc2 Trmt13 Pink1 ENSMUSG00000098364 Tprg1l Nub1 Cenpa Gm43852 Nop14 Grk4 Ythdc1 Ubc Gm10382 Pot1a Lrrc61 Hibadh Mtmr14 Gm5112 Bbc3 Fbxo46 Gmfg Zfp146 Gm5113 Lrrc51 Bmal1
Gm21974 Vkorc1 Nsmce4a Tspan32os Insr Junb Phaf1 Txnl4b Dhx38 Sidt2 Ubl7 Msl2 Ip6k1 4930535L15Rik Foxo4 Tsc22d3 Ncoa2 Phf3 Tpp2 Ankrd44 Coq10b ENSMUSG00000103030 Creb1 Stk11ip D2hgdh
Phlpp1 Gm20753 Ubxn4 Gm38140 Csrp1 Rgs1 Tor1aip1 Tor1aip2 Akt3 Tfb2m Cnst Cnksr3 Gm48546 Rwdd1 Gm48045 Fyn Cep57l1 Sesn1 Serinc1 Ado Stk11 Cry1 Elk3 Btg1 ENSMUSG00000112082
Gm34983 Tbc1d15 ENSMUSG00000112458 Lrp1 Rab5b Asb3 Erlec1 Mat2b Rad50 Pik3r5 Slc25a11 Rnf167 Dhx33 Timm22 Bcas3 Supt4a Ezh1 Becn1 Nbr1 Brca1 Hdac5 Mir8101 Plekhm1 Limd2 ENSMUSG00000075480
Polg2 Amz2 Ubald2 Bahcc1 Rsad2 Pnpla8 Gm47096 Ppm1a Fntb Numb Ddx24 Vrk1 Mplkip Sugct ENSMUSG00000085603 Smim13 Fam8a1 Smad5 ENSMUSG00000098328 ENSMUSG00000098614 ENSMUSG00000098732 Ptch1 Zfp369 Jmy Fcho2
Mast4 Slc38a9 Rpp14 Fhit Nr1d2 Kat6b Dad1 Abhd4 Dcaf11 ENSMUSG00000053588 Cpap Xpo7 Pibf1 Dis3 Rad21 Fbxo32 Gm15943 Sharpin Maf1 Srebf2 Ndufa6 Slc38a2 Gm38144 Tmbim6 Tfap4
Klhl24 C730014E05Rik St6gal1 Bcl6 Gm37419 Lrrc58 4932412D23Rik Tbc1d23 D16Ertd472e Ifnar1 Zfp13 Gm7912 Ciao3 Btnl2 Ltb Mir6973a Ccnd3 Ralbp1 ENSMUSG00000117335 Zfp36l2 Calm2 Msh6 Crem Npc1 Ercc3
Nr3c1 Kmt5b Atg2a Rasgrp2 Plaat3 Klf9 Pcgf5 Gm47735 Pi4k2a Slc25a28 BC037704 Lzts2 Sfxn3 Oga Mxi1 Fhip2a B230217O12Rik Prpf18 Acbd5 Cacfd1 Tsc1 Zer1 Eeig1 Hspa5 Calcrl
Slc39a13 Ndufaf1 Acss1 E130215H24Rik Asxl1 2500004C02Rik Ahcy ENSMUSG00000109877 Rbm39 Ndrg3 Dhx35 Serinc3 0610039K10Rik Rae1 Pcmtd2 Sec62 ENSMUSG00000097786 4930577N17Rik Foxo1 Map9 Prcc Jtb Sass6 Mttp Trmt10a
Gtf2b Rpf1 Ccne2 Bach2 C9orf72 ENSMUSG00000084828 Slc25a51 Abca1 Ptbp3 ENSMUSG00000046145 Mier1 Tut4 Wasf2 Syf2 Cnr2 Rsbn1l A630072M18Rik Tmub1 ENSMUSG00000105858 Gm10463 Mxd4 Ablim2 Scfd2 2010109A12Rik Ccni
Mrpl1 Btbd8 Iscu Ddx54 Rita1 Fam216a Gpn3 Kdm2b A930024E05Rik Rhof Gm38102 Spacdr Mepce Zcwpw1 Zfp113 Ap4m1 Mcm7 Wipi2 Hmgb1 Smim30 1110019D14Rik Tax1bp1 Gm43966 Mturn Gm28402
Eif2ak3 Rmnd5a ENSMUSG00000101655 Isy1 Abtb1 Gm15612 Crbn Tatdn2 Gm44124 M6pr 4930417O13Rik Cic Zfp607b Garre1 Akt1s1 Tbc1d17 Mir707 Mir150 ENSMUSG00000110279 Plekha4 Ppp1r15a Ramac Clpb Mrpl17 Bet1l
Ric8a Tspan4 Mob2 Gm7461 Gm6410 Cln8 Mrps31 Gm45453 Letm2 ENSMUSG00000043794 Dusp4 Tmem161a Otud4 Gm26887 Gm15890 Cfap20 Atp6v0d1 ENSMUSG00000104168 Smpd3 ENSMUSG00000102271 Nfat5 Mbtps1 Ankrd11 2810013P06Rik Birc2
Herpud2 Gm29642 Septin7 Vps26b Ncapd3 Ube4a Zpr1 Rexo2 Hmg20a Neil1 Rora Zfp280d Gm27253 Ccpg1 Pierce2 Tfdp2 Wdr48 Gm2449 Fyco1 Wdr45 Gm45208 Cul4b Fmr1 ENSMUSG00000098736 Rbm41
Phf8 Rb1cc1 ENSMUSG00000090031 Vcpip1 Gm39590 Rpl7 Prim2 1700001G17Rik Ptpn18 ENSMUSG00000100280 Vwa3b Aff3 Rpl31 Stat1 Nab1 Stk17b Mars2 Clk1 Fam117b Icos Klf7 Plekhm3 Cnppd1 Retreg2 Eif4e2
Ube2f St8sia4 Clasp1 Rnu4atac ENSMUSG00000107722 Acmsd Cxcr4 Rassf5 Nek7 F13b Cfhr3 Cfh Rgs2 Swt1 Trmt1l Gm46246 Rnasel C230024C17Rik Glul Stx6 Cep350 ENSMUSG00000102833 Axdnd1 Rc3h1 Klhl20
Prdx6 Gm37638 Vamp4 Mpc2 Dcaf6 Atf6 ENSMUSG00000053925 Apoa2 Ppox Ly9 Dcaf8 Dusp23 Psen2 Wdr26 Dusp10 1700056E22Rik Cr1l Gm37887 Gm37299 Txlnb Gm20655 Reps1 Ccdc28a ENSMUSG00000096977 Bclaf1
ENSMUSG00000069713 Gm33728 Hbs1l Tspyl1 ENSMUSG00000046463 Tube1 Fam229b Rev3l Traf3ip2os1 Gm31992 Cdk19 Gm48671 Prdm1 Asf1a Prf1 Pbld1 Arid5b Gstt2 Pcnt Pttg1ip Sumo3 Pfkl Gm47015 Wdr18 Tmem259
ENSMUSG00000095615 Sbno2 Abhd17a Gm29093 Timm13 Pip5k1c Gm4924 Uqcc6 Ttc41 Gm17745 Dusp6 9230102K24Rik Mdm2 ENSMUSG00000112539 Rpl41 Pik3ip1 Gm12592 Slc35e4 Gm11963 Xbp1 Ccdc117 H2az2 Ccm2 Spred2 Peli1
Wdpcp Mdh1 Commd1 Commd1b Usp34 Bod1 Stk10 Mrnip Sqstm1 ENSMUSG00000086395 Tcf7 Uqcrq Mir7671 Tnip1 Mfap3 Fam114a2 Iba57 Flcn ENSMUSG00000087249 Gid4 Atpaf2 Usp22 Grap Akap10 Trp53
ENSMUSG00000085941 Rab11fip4os1 Mrm1 Utp18 Mbtd1 Ankrd40 Zpbp2 Eif1 Stat5b Stat3 Dhx8 Gpatch8 Nmt1 Itgb3 Tlk2 ENSMUSG00000099681 Cep95 Ddx5 Pitpnc1 Helz ENSMUSG00000059706 Prkca Arsg Wipi1 Map2k6
Csnk1d Rab10os Asxl2 1110002L01Rik Gm48633 Ttc32 Trib2 ENSMUSG00000097580 Lpin1 Eipr1 Dnajb9 Mir5627 ENSMUSG00000064663 ENSMUSG00000064489 Eapp ENSMUSG00000096349 Fbxo33 Gm527 4930404H11Rik Zfyve1 Batf Ahsa1 Vipas39 ENSMUSG00000106561 Snw1
Adck1 Gm5655 Sel1l Atxn3 Gskip Setd3 Ccnk Gm34667 Sp4 Klf6 Zmynd11 Vps41 H4c8 Gm11335 Cmah ENSMUSG00000084788 Wrnip1 Serpinb9 Fam50b Riok1 Cage1 Gm47352 Hivep1 Dek ENSMUSG00000114681
Zfp169 ENSMUSG00000053181 Omd Spin1 Nfil3 Rnf44 Ddx46 Ubqln1 Tut7 ENSMUSG00000114354 Dapk1 Prxl2c Zfp748 9430065F17Rik Zfp738 Krabd5 4930525G20Rik Ndufs6 Mrpl36 Sdha Ccdc127 Arsk Skic3 Cetn3 ENSMUSG00000097793
Msh3 Dhfr Aggf1 Tnpo1 Ppwd1 Cenpk Parp8 ENSMUSG00000089785 Atxn7 Thoc7 Il3ra Pofut4 Samd8 Pde12 ENSMUSG00000096052 Mir7672 Tasor Selenok Hacl1 Btd Gm49387 Wapl ENSMUSG00000115007 Txndc16 Gpr137c
Gm6498 Osgep Apex1 Pip4p1 Zfhx2 Sap18 Mir3077 Hmbox1 Ints9 Bin3 Sorbs3 Gm49417 Siah3 Gm48968 4930432J09Rik Dnajc3 Rap2a Card6 Ttc33 ENSMUSG00000087532 Cplane1 Nipbl Dap Vps13b Zhx1
Gm29394 Myc Cyrib Tmem71 ENSMUSG00000115332 Ppp1r16a Rpl8 Txn2 Tmprss6 Gtpbp1 Rpl3 ENSMUSG00000105167 Enthd1 Tnrc6b Ep300 ENSMUSG00000080527 ENSMUSG00000103520 Nup50 Siral2 Trmu Gm49548 Hdac10 Ccnt1 ENSMUSG00000091050 Prkag1
4930578M01Rik Dazap2 ENSMUSG00000097093 Nckap1l Anks3 Dnaaf8 Glyr1 Ubn1 Txndc11 Mapk1 Slc25a1 ENSMUSG00000087556 Gnb1l Rtl10 Ap2m1 Fetub Hrg Kng2 Gm31583 Ubxn7 Slc49a4 Hgd Tigit Gm49735 Spice1
Plcxd2 Cd96 Cblb Senp7 Gm45029 Tiam1 Paxbp1 4931406G06Rik ENSMUSG00000116782 Dnajc28 Son Gart Smim11 Runx1 Gm49961 Morc3 ENSMUSG00000116927 Scaf8 Arid1b 1700010I14Rik 9530082P21Rik Tbl3 Ift140 Cramp1 Fam234a
Atp6v0e ENSMUSG00000117050 U2af1 H2-Ab1 Gpsm3 Ppt2 Gm20460 Mdc1 H2-T24 H2-T23 Rnf39 Slc25a27 Cyp39a1 Runx2 ENSMUSG00000073394 Rpl7l1 Satb1 Sgo1 Kdm4b Khsrp Slc25a23 Ndufv2 Tgif1 Gm9320 ENSMUSG00000097154
Ypel5 Yipf4 ENSMUSG00000117375 Cdkl4 ENSMUSG00000117446 Bambi ENSMUSG00000063087 Riok3 Ttc39c Taf4b Dsc2 Rnf125 Fam53c Paip2 Gm50163 Pura Tmco6 Ap3s1 Atg12 Dmxl1 AC163347.1 Ptpn2 Ldlrad4 ENSMUSG00000110211 Mbd1
Pias2 Rbfa Ctdp1 Nfatc1 Timm21 Fbxo15 Mrpl21 Ighmbp2 1810055G02Rik Ndufv1 Kdm2a Yif1a Sart1 ENSMUSG00000117959 4930481A15Rik Cdca5 Zfpl1 Prdx5 Macrod1 Mark2 Slc3a2 Hnrnpul2 Ttc9c Eef1g Fth1
Cd5 Zfp91 Lpxn Gm44505 ENSMUSG00000118047 Fxn Smarca2 Rfx3 Rcl1 Jak2 Uhrf2 Cstf2t Sgms1 Gm50210 Rbp4 Fra10ac1 ENSMUSG00000114796 Ldb1 Sfr1 Add3 Smndc1 ENSMUSG00000117768 ENSMUSG00000097636 Smc3 Mir5623
Cacul1 Rpp38 Upf2 Gm36932 Stam Stamos Mllt10 ENSMUSG00000086340 Brd3 ENSMUSG00000090157 Cdk9 Mir2861 Mir3960 Mapkap1 Cntrl Rif1 Gpd2 ENSMUSG00000054181 Marchf7 Scrn3 Cirsr Wipf1 Atf2 Btbd18 Madd
Cstpp1 Harbi1 Atg13 Ambra1 Gm10801 Hipk3 Dnajc24 ENSMUSG00000074981 Arhgap11a Knl1 Sqor Atp8b4 Bcl2l11 Cds2 Entpd6 Eif2s2 Itch Acss2 Stau1 Gm14321 Osbpl2 Tpd52l2 Zbtb10 Armc1 Ect2
1700125G22Rik Ttc14 Dcun1d1 ENSMUSG00000085655 Hspa4l Elf2 Serp1 Eif2a ENSMUSG00000106553 Gm37488 Fgb Ssr2 Thbs3 Mtx1 Pbxip1 Rorc Pip5k1a Tnfaip8l2 Bola1 Polr3gl Fmo5 Hsd3b5 ENSMUSG00000083546 Sike1 Ptpn22
ENSMUSG00000104835 Wdr77 Atp5pb Gm42890 Ahcyl1 Rwdd3 Usp53 Elovl6 Gm35986 Ostc Pkn2 Gm43646 Sh3glb1 1810013D15Rik Ankrd13c Cyp7a1 Trp53inp1 Virma Gm11844 ENSMUSG00000086071 Tesk1 Rnf38 Zcchc7 Zbtb5 1700055D18Rik
Xpa Tex10 Mup3 ENSMUSG00000085404 Mup21 Haus6 Gm24468 E130102H24Rik Dnajc6 Pde4b Tmem59 Tceanc2 Osbpl9 Urod Hectd3 Rnf220 2610528J11Rik Rragc Gm12905 Ptp4a2 Rcc1 Nudc Pigv Rsrp1 Gale
Cplane2 Errfi1 1700045H11Rik Gm9768 Ssu72 Tmem240 1500002C15Rik 9430015G10Rik Sri ENSMUSG00000114430 Tmem243 Rbm33 Agbl5 Tmem129 Tacc3 Fam193a Tbc1d14 D5Ertd579e Tlr6 Wdr19 Chic2 Aff1 Gm43302 Gbp6 Gbp11
Dipk1a Slc26a1 Chfr Golga3 ENSMUSG00000086247 Fbrsl1 Gm42596 Kctd10 Ube3b Oasl2 ENSMUSG00000096243 Rplp0 Fbxo21 ENSMUSG00000088085 Med13l Gm15747 Gm42907 Kntc1 Rsrc2 Snrnp35 Gtf2h3 Eif2b1 Dhx37 Gm43752 Gm43481
Rhbdd2 Hspb1 Orai2 Fis1 Slc12a9 Lamtor4 Chst12 Sdk1 Tnrc18 Rac1 Tecpr1 Gm43267 Ptcd1 Cpsf4 Gm15739 Urad Pan3 Gm43598 N4bp2l2 Pon2 Pdk4 Gm20619 Met Impdh1 Ahcyl2
Smkr-ps Lncpint Chchd3 Slc35b4 Akr1b10 Cnot4 Ift56 Fmc1 Luc7l2 Mkrn1 Gm10244 Rny3 Zfp212 Zfp862-ps Gimap6 Gpnmb Hnrnpa2b1 Cbx3 Avl9 Nt5c3 Tigd2 Rpia Smyd1 Suclg1 Paip2b
C87436 Mxd1 Aak1 2610306M01Rik Rab43 Cnbp ENSMUSG00000107798 Klf15 Gm20705 Setd5 Gt(ROSA)26Sor Brpf1 Gm43935 Brk1 Vgll4 Gm44079 Mbd4 Ift122 Hnrnpf Gm29509 ENSMUSG00000042087 Kdm5a Zfp384 Gm29788 Clec2d
2310001H17Rik Lockd Gm44086 Klhl42 Sinhcaf Leng8 D030047H15Rik Zfp606 Zfp110 Rps5 Sult2a8 Opa3 Ppp1r37 Rabac1 Dmac2 Bckdha Exosc5 Hnrnpul1 Sertad3 Akt2 Map3k10 Dyrk1b Psmd8 Zfp84 Rbm42
AW146154 Gm20449 Spty2d1 Gm32031 Mir6416 4833412C05Rik Igf1r Pgpep1l Unc45a Furin Gm15880 Wdr73 Usp35 Kctd21 Rsf1 Aamdc Arrb1 Coa4 ENSMUSG00000110301 Copb1 1110004F10Rik ENSMUSG00000087621 Vps35l ENSMUSG00000108979 Il4ra
Il21r ENSMUSG00000082922 Maz ENSMUSG00000108617 Mylpf Tbc1d10b ENSMUSG00000108760 Zfp688 Armc5 Zfp696 Gm45785 Igf2 Nap1l4 4833411C07Rik ENSMUSG00000109291 Irs2 Ing1 Nsd3 Rbpms Dctn6 Leprotl1 Saraf Pcm1 ENSMUSG00000084954 Ufsp2
Cfap96 Zfp868 Sugp1 Mau2 Slc25a42 Kxd1 Mir7240 Arrdc2 Abhd8 Mrpl34 Gtpbp3 Klf2 Tmem38a Smim7 Noazfp Gm45778 Mri1 Calr ENSMUSG00000087685 Mir7070 Lonp2 N4bp1 ENSMUSG00000098434 Snx20 Cyld
Rbl2 Bbs2 Herpud1 Nfatc3 Glg1 Znrf1 Mon1b Wwox Dynlrb2 Taf1c Gm45747 6430548M08Rik 1700016A09Rik Mir7687 Banp Gm27011 Zfpm1 Tarbp1 ENSMUSG00000110498 Cwf19l2 Tmem123 Gm17571 Sesn3 Icam5 Cdkn2d
Ilf3 ENSMUSG00000099025 Rnf26 Gm26737 Gm49380 Cd3g Scn2b Gm5617 Rbm7 Fdxacb1 Cfap68 Pou2af1 Csk Arih1 Pkm Tle3 ENSMUSG00000074256 Snapc5 ENSMUSG00000096559 Atosa Leo1 Lysmd2 Phip Ibtk ENSMUSG00000103715
Slc25a36 Cep70 Gm38327 Dcaf1 Rbm6 Usp19 Shisa5 Dhx30 Cnot10 Cmtm6 Tgfbr2 Cyp8b1 Lztfl1 Gpkow Otud5 Gm6787 Ndufb11 Rbm10 Gria3 Sh2d1a Eola1 F8a Hdac8 Prps1 Psmd10
Atg4a Rtl9 Fam120c Gm37329 Pcmtd1 Arfgef1 Prex2 Gm28095 Eloc D030040B21Rik Ly96 Mcm3 Gm20587 Tmem14a ENSMUSG00000101514 Ptp4a1 ENSMUSG00000101223 Neurl3 Arid5a Ankrd23 Mgat4a Eif5b Txndc9 Gm16151 Cnot11
Gm18303 Gm17767 Mfsd6 Gm37863 4930444A19Rik Mob4 Plcl1 Stradb Trak2 Wdr12 Pard3bos3 Eef1b2 Ndufs1 Acadl Lancl1 Cps1 Gm16076 Ikzf2 ENSMUSG00000093956 Tns1 Rufy4 Mir375 Dnpep Gmppa Gm38062
Gm36999 Gm47955 Pde6d Cops7b Ngef Neu2 Inpp5d Atg16l1 ENSMUSG00000095942 Ugt1a7c Hjurp Agap1 Lrrfip1 Hes6 Pask Ppp1r7 Stk25 Gm28536 Gm22089 Fam174a Gin1 Ppip5k2 Bcl2 ENSMUSG00000100457 Tsn
Ralb Ptpn4 Steap3 Rab3gap1 Eif2d Elk4 Mdm4 Gm29257 Atp2b4 Adipor1 Klhl12 Gm37935 Ptprc Gm28556 Aspm Cfhr1 Cfhr4 Cdc73 ENSMUSG00000096851 Rnf2 ENSMUSG00000103238 Edem3 2810414N06Rik Teddm2 Mir8114
A830008E24Rik Fam20b Sec16b 4930523C07Rik ENSMUSG00000104111 Mrps14 Cenpl Dars2 Suco Pigc Gm38304 Fmo1 Fmo2 Gorab Gm16548 Nme7 Blzf1 Sft2d2 Adcy10 Gm37469 Alyref2 ENSMUSG00000094668 Cd48 ENSMUSG00000103083 Igsf8
Tagln2 Crp Ifi204 Exo1 Adss2 Desi2 Cox20 ENSMUSG00000086350 Drc8 Smyd3 Gm31728 H3f3a H3f3aos Lefty1 Aida Brox Gm37223 Mtarc1 Eprs1 ENSMUSG00000097261 Flvcr1 ENSMUSG00000097845 Ppp2r5a Nek2 Gm38037
ENSMUSG00000097416 Traf5 Gm26879 Traf3ip3 ENSMUSG00000089683 Hsd11b1 Gm37650 A330023F24Rik Gm16897 Gm32250 Zbtb2 Rmnd1 Dcph1 Fbxo5 Ipcef1 Ppil4 Ginm1 Ust Sash1 Gm26674 4930598N05Rik Stx11 Gm40604 Heca Tnfaip3
Gm48386 ENSMUSG00000097705 Vnn3 Med23 L3mbtl3 Mfsd4b3-ps Amd1 Fig4 Ak9 ENSMUSG00000090708 Sec63 Gm48670 ENSMUSG00000111368 Ascc3 ENSMUSG00000112175 Smpdl3a Lims1 Oit3 Dnajb12 Srgn Mypn Cabcoco1 Ank3 1700113B09Rik C730027H18Rik
Snrpd3 Gucd1 Chchd10 Prmt2 Slx9 Cfap410 Trappc10 Agpat3 Gm47992 Pdxk Hacl2 Tpgs1 Polrmt Arhgap45 Adat3 Scamp4 Csnk1g2 Btbd2 Mknk2 Mob3a Izumo4 Oaz1 Thop1 Apba3 Dohh
Nfic Ncln S1pr4 Sirt6 Ankrd24 Appl2 ENSMUSG00000089451 Mterf2 ENSMUSG00000112326 1810014B01Rik Hsp90b1 ENSMUSG00000092686 Igf1 Tmpo Nedd1 Hal Snrpf 4933408J17Rik Gm18391 Nr2c1 Tmcc3 Ube2n Gm47226 Gm15663 E2f7
Nap1l1 Krr1 Atxn7l3b ENSMUSG00000097185 Rab21 ENSMUSG00000112301 Thap2 Zfc3h1 Cnot2 Gm31593 ENSMUSG00000112796 Helb ENSMUSG00000112417 Gm47837 Marchf9 Arhgap9 Gm23819 Shmt2 Stat6 Zbtb39 Rdh1 Rdh16f1 Rdh9 Rdh16 Rdh16f2
Baz2a Apon Gm26347 Zc3h10 Pa2g4 Rps26 Tmt1b ENSMUSG00000087111 Sec14l4 Zmat5 Uqcr10 Hus1 Gm11998 Ddc Sec61g Fbxo48 Eldr Etaa1 ENSMUSG00000086468 Aftph Zrsr1 Xpo1 Ppp4r3b Rps27a Clhc1
Psme4 ENSMUSG00000085772 Nsg2 Fbxw11 Lcp2 Pank3 Ublcp1 Cyfip2 Trim41 Irgm1 Mgat1 Canx Hnrnph1 Zfp354c Zfp354b Zfp354a Phykpl Nhp2 Sec24a Leap2 Fnip1 Rapgef6 Hint1 G3bp1 Cnot8
Irgm2 Trim17 H2ac25 H2bc26 ENSMUSG00000106175 Pemt Srebf1 Gm12265 Llgl1 Top3a Smcr8 B9d1 ENSMUSG00000060808 Specc1 Tvp23b Gm12289 Elac2 Rnf227 Cyb5d1 Naa38 Wrap53 Eif5a Asgr2 Mink1 Zfp3
Rpain Nup88 Ggt6 Camkk1 4732414G09Rik Haspin Mnt ENSMUSG00000106179 Rpa1 Smyd4 Serpinf2 Wdr81 Slc43a2 ENSMUSG00000109715 Inpp5k Myo1c Liat1 Ssh2 Phf12 Dhrs13 Dhrs13os Tlcd1 Mir7653 Vtn Ift20
Tnfaip1 Tmem97 Gm17235 Gm44787 C030013C21Rik Taf15 Ddx52 Ggnbp2 Med13 Gm26439 Trim37 Gm11491 Septin4 Mir142b ENSMUSG00000084796 Mir142 Nme1 Nme1-nme2 Spag9 Spop Cbx1 Sp2 Mrpl10 Lrrc46 Arhgap23
Lasp1 Rpl19 Fbxl20 Grb7 Psmd3 ENSMUSG00000085955 Gm22059 Thra Cdc6 ENSMUSG00000064491 Rara Ccr7 Krt23 Klhl11 Cnp G6pc1 Gm52986 Rpl27 4930417O22Rik Lsm12 Atxn7l3 Slc25a39 Eftud2 Dnaaf19 Arhgap27
Arhgap27os3 Kansl1 Cdc27 Smarcd2 Tex2 Bptf Apoh Axin2 E030025P04Rik ENSMUSG00000099630 Slc16a6 Cpsf4l Rab37 Nat9 Slc38a12 Rnf157 Prpsap1 Mfsd11 Srsf2 Tnrc6c Tha1 Socs3 Cbx2 Cbx8 Slc38a10
ENSMUSG00000085636 ENSMUSG00000043993 Alyref Anapc11 Pcyt2 Mafg Pycr1 Fasn ENSMUSG00000082510 Narf Metrnl Kif3c Apob Slc7a15 Rdh14 Pdia6 Taf1b ENSMUSG00000113669 Bcap29 Pik3cg Snx13 Arl4a Arl4aos Lsmem1 Dock4
Zfp277 Gm47431 ENSMUSG00000096214 Ppp2r3c Prorp Nfkbia Clec14a Mis18bp1 Sos2 Gm6316 Dhrs7 Prkch Ppp2r5e Sgpp1 ENSMUSG00000112096 AI463170 Tmem229b Vti1b Rdh12 Rad51b Zfyve26 Slc10a1 S2bpcox16 Synj2bp Gm17191
ENSMUSG00000091947 Psen1 Acot3 Gm40474 Acot6 Zfp410 Gm47484 Aldh6a1 Lin52 Ylpm1 Nek9 Fos Gstz1 Pomt2 Sptlc2 Tshr Cep128 Zc3h14 Foxn3 Rps6ka5 Lgmn Serpina6 Serpina1b Serpina1d Serpina1c
